TIR domain binding (GO:0070976)
Homo sapiens, miEAA, GO Annotations indirect mature

microRNAs (10):
hsa-miR-149-5p hsa-miR-155-3p hsa-miR-155-5p hsa-miR-203a-3p hsa-miR-21-5p hsa-miR-3685 hsa-miR-384 hsa-miR-5690 hsa-miR-6715b-3p hsa-miR-6817-3p
